# eosinophil homeostasis

Organism: Bos taurus
Source: Gene Ontology annotations
Aspect: biological process
Evidence codes: IEA electronic annotation

The process of regulating the proliferation and elimination of eosinophils such that the total number of eosinophils within a whole or part of an organism is stable over time in the absence of an outside stimulus.

Genes annotated directly (1):
- TRAF3IP2 (TRAF3 interacting protein 2): involved in, IEA

Identifier: GO:1990959
Synonyms: eosinocyte homeostasis; eosinophilic granulocyte homeostasis; eosinophilic leucocyte homeostasis; eosinophilic leukocyte homeostasis
Parent terms: is a leukocyte homeostasis; is a myeloid cell homeostasis
